Organism: Dictyostelium discoideum
Source: Gene Ontology annotations
Aspect: biological process
Evidence codes: IEA electronic annotation; IEP expression pattern

Genes annotated directly (2):
- DDB_G0276121 (hypothetical protein): involved in, IEA
- rapA (Ras GTPase): acts upstream of or within, IEP PMID:12186953

GO term: response to cold
Any process that results in a change in state or activity of a cell or an organism (in terms of movement, secretion, enzyme production, gene expression, etc.) as a result of a cold stimulus, a temperature stimulus below the optimal temperature for that organism.
Identifier: GO:0009409
Parent terms: is a response to stress; is a response to temperature stimulus
